kinetochore
Homo sapiens, Harmonizome dataset GeneRIF Biological Term Annotations

A multisubunit complex that is located at the centromeric region of DNA and provides an attachment point for the spindle microtubules. (Gene Ontology, GO_0000776)

Set type: biological term
Association: gene-biological term associations from literature-supported statements describing functions of genes
Measurement: association by literature curation

Genes (80):
AHCTF1 AURKA AURKB BECN1 BOD1 BUB1 BUB1B BUB3 CBX5 CDC20 CDK1 CENPA CENPC CENPCP1 CENPE CENPF CENPH CENPI CENPK CENPS CENPT CENPW CKAP5 CLIP1 CLTC
COPS5 DIAPH3 DLGAP5 DSN1 ERH FOXM1 H3C1 H3C2 IK INCENP KAT2B KIF15 KIF18A KIF2C KNL1 KNSTRN MAD1L1 MAD2L1 MAPK14 MAPRE1 MAPRE2 MIS12 MTUS2 NDC80 NDE1
NDEL1 NPM1 NSL1 NUDC NUF2 PLK1 PPP2R5D RANBP2 SENP6 SEPTIN7 SGO1 SKA3 SPAG5 SPC24 SPC25 SPDL1 STRA13 SUGT1 SUV39H1 TACC3 TERF1 TEX14 TP53 TRIM28 TTK
UBD XPO1 ZW10 ZWILCH ZWINT
